# diet induced life span variant

Organism: Caenorhabditis elegans
Source: WormBase phenotype annotations

Life span of the animal is not influenced by changes in diet in the same manner as control animals.

Genes whose perturbation gives this phenotype (22):
- chc-1 (putative clathrin heavy chain 1): (RNAi) WBPaper00039835
- cup-4 (Acetylcholine receptor-like protein cup-4): (allele) WBPaper00065617
- daf-1 (Cell surface receptor daf-1): (allele) WBPaper00050676
- daf-2 (Insulin-like receptor subunit beta;Protein kinase domain-containing protein;receptor protein-tyrosine kinase): (allele) WBPaper00040181
- daf-7 (Dauer larva development regulatory growth factor daf-7): (allele) WBPaper00050676
- fasn-1 (Fatty acid synthase): (RNAi) WBPaper00039835
- flr-4 (Serine/threonine-protein kinase flr-4): (allele) WBPaper00055060
- flr-5: (allele) WBPaper00035174
- gpla-1 (Bursicon): (allele) WBPaper00035174
- K11D9.5 (ncRNA): (RNAi) WBPaper00039835
- let-711 (CCR4-NOT transcription complex subunit let-711): (RNAi) WBPaper00039835
- mdt-15 (Mediator of RNA polymerase II transcription subunit 15): (RNAi) WBPaper00039835
- mir-235 (ncRNA): (allele) WBPaper00056404
- nsun-5 (26S rRNA (cytosine-C(5))-methyltransferase nsun-5): (RNAi) WBPaper00046466
- pmk-1 (Mitogen-activated protein kinase pmk-1): (allele) WBPaper00065617
- R12B2.13 (uncharacterized protein): (RNAi) WBPaper00039835
- R12B2.6 (uncharacterized protein): (RNAi) WBPaper00039835
- raga-1 (GTP-binding protein): (allele) WBPaper00036348
- rict-1 (RICTOR_N domain-containing protein;Rapamycin-insensitive companion of mTOR domain-containing protein): (allele) WBPaper00032936
- sca-1 (Calcium-transporting ATPase): (RNAi) WBPaper00039835
- T24F1.10: (allele) WBPaper00036348
- unc-70 (Spectrin beta chain): (RNAi) WBPaper00039835

Identifier: WBPhenotype:0001837
Parent terms: is a life span phenotype; is a diet response variant
